Organism: Homo sapiens
Source: ChEA3 tissue library, colon
Content: genes co-expressed with the factor in samples of this tissue

Co-expressed genes (300):
ELL2, TRAM2, SEC24D, HIF1A, CDH11, SEC63, SEC24A, TPM4, RAPH1, TIMP2, BMPR2, HEG1, ZC3H7A, FAP, ARFGAP3, GREM1, DAB2, STOM, FBN1, FAM114A1, BACE1, CKAP4, ERLEC1, LEPROT, ALDH1L2,
HIPK2, ANTXR1, LUM, DLC1, EXT1, ADGRL2, WDR26, FILIP1L, UBE2J1, MMP2, FNDC3A, IL1R1, MXRA5, FGF2, PALM2AKAP2, ENTPD4, SOS1, WNK1, DCBLD1, MBNL2, EDEM1, PICALM, ACVR1, CLMP, EHD3,
LRRFIP1, GALNT10, ADAMTS2, SLFN11, HERPUD1, INHBA, HGSNAT, LAMC1, LHFPL2, NDST1, PDGFRA, VEGFC, FRMD6, IGKV1D-39, PAK2, NID2, SGCB, LOX, NCOA3, PAPPA, PEA15, XBP1, AIDA, PRRX1, NTM,
ARID5B, SEL1L, UACA, SH3PXD2A, NEK7, CCDC80, COL5A2, SEC31A, NRG1, SERINC3, ITGB1P1, IGLV1-51, TGOLN2, TENT5C, ATP2A2, ITGAV, ANTXR2, SPOCK1, STAT3, FSTL1, SULF1, B4GALT1, CDK14, IGKV2-28, RBMS2,
WASF2, IGFBP4, PCDHGC5, KIRREL1, TRAM1, SH3PXD2B, PCDHGA2, ANXA5, CCNI, MAP1A, NR3C1, SLAIN2, PRKCA, LAX1, NRP1, ATP10D, LPAR1, RP11-309L24.6, VCAN, IGHV2-5, UBXN4, CALHM5, ITGA11, IGLV2-14, RAB1A,
HIVEP2, IGHV4-59, IGKV3-15, ITGB1, GLCCI1, PRKD1, PDLIM5, F2R, CCN2, POSTN, IGHG3, MAP1B, DNAJC3, SNX19, FN1, IGFBP3, RAB31, GPR68, ADAM12, CSGALNACT2, PTPRM, SERPINE2, ANGPTL2, LTBP2, CPEB4,
PARVA, ELK3, SH3GLB1, PHACTR2, SERINC1, CALU, TMEM263, NUCB2, EP300, EPG5, KCND3, IGKV1-5, SEPTIN2, IGLC1, WI2-1896O14.1, C6orf89, CDC50A, LAPTM4A, IGLC2, PDE1C, DCN, LHFPL6, PTPN12, NAV1, IGLC3,
PKD2, RAB3B, LTBP1, RBMS1, PRDM2, TBCEL, MAP4, ADAMTS12, DOK5, ATOSA, GDF6, IGHG2, SEC16A, DKK3, EDNRA, PRPH2, CDH2, RIMOC1, IFNAR1, LAMA4, XYLT1, ITGBL1, ADAM9, FCHSD2, KCTD10,
MPZL1, IGHG4, SAMD9L, SPARC, CH17-60O17.5, SNAI2, HIVEP1, SGIP1, COBLL1, SNX9, MDFIC, TAB2, FAM180A, PPP1R3C, MAPKAPK2, ARCN1, COL5A1, SEPTIN11, ZNF532, GSK3B, CARD6, GLIS3, KLF7, CRIM1, KCND2,
ASAP1, GPR176, CLIP3, IGFBP5, SYNJ1, FBLN5, PCDHGA12, IGLV2-23, CEP170, IGHV3-20, DDR2, IGKC, TXNDC5, DGKI, HMCN1, AC233755.2, C2CD2, TMEM47, IGFBP7, CBLB, DRAM1, IL6ST, PXDN, ATF7, CLINT1,
BGN, TP53INP1, IGHG1, SSR1, AC006116.27, DYNC1I2, ARHGAP31, ITGA4, C1S, TMEM39A, JAK1, MICAL2, ARHGAP21, PCDHGA7, ZMIZ1, BNC1, TBC1D9, MRAS, PIM2, MEDAG, INSYN2B, SEC61A1, PRRC1, VGLL3, DUOX2,
ZNF275, IGKV2-30, NRK, BMPER, WDR44, VCAM1, COL6A3, UGCG, TNFRSF11B, CASP10, CMIP, CXCL1, SASH1, LAMB1, APOL1, LUZP1, IRF4, CD59, FST, FBN2, ACTR2, SGCD, SLFN5, USO1, LMO7

Transcription factor: CREB3L2 (cAMP responsive element binding protein 3 like 2)
